Relations of Homo sapiens FERMT3 in MSigDB transcription factor motif sets, through Pathway Commons

FERMT3 has its expression controlled by EBF2; ELK1; ETS2; ETV4; JUN; MAZ; SP1.